MHC class I peptide loading complex
Canis lupus familiaris, Gene Ontology annotations

A large, multisubunit complex which consists of the MHC class I-beta 2 microglobulin dimer, the transporter associated with antigen presentation (TAP), tapasin (an MHC-encoded membrane protein), the chaperone calreticulin and the thiol oxidoreductase ERp57. Functions in the assembly of peptides with newly synthesized MHC class I molecules.

Identifier: GO:0042824
Synonyms: peptide-loading complex
Parent terms: is a membrane protein complex; is a endoplasmic reticulum protein-containing complex; part of endoplasmic reticulum membrane
Child terms with annotated genes: TAP complex (1); Tapasin-ERp57 complex (1)
Aspect: cellular component
Evidence codes: IBA biological aspect of ancestor; IEA electronic annotation

Genes annotated directly (6):
- B2M (beta-2-microglobulin): part of, IEA
- CALR (calreticulin): part of, IEA
- PDIA3 (protein disulfide isomerase family A member 3): part of, IEA
- TAP2 (transporter 2, ATP binding cassette subfamily B member): part of, IBA; IEA
- TAPBP (TAP binding protein): part of, IBA
- TAPBPL (TAP binding protein like): part of, IBA
